# Kleefstra syndrome

Organism: Homo sapiens
Source: DISEASES (Jensen lab), knowledge channel; confidence from 1 to 5

A syndrome that is characterized by developmental delay and intellectual disability, severely limited or absent speech, and weak muscle tone.

Genes annotated directly (1):
- EHMT1 (euchromatic histone lysine methyltransferase 1): confidence 5, MedlinePlus

Identifier: DOID:0080597
Parent terms: is a intellectual disability; is a congenital heart disease; is a syndrome; is a Craniofacial Abnormalities
